Organism: Canis lupus familiaris
Source: Gene Ontology annotations
Aspect: biological process
Evidence codes: IBA biological aspect of ancestor; IEA electronic annotation

Genes annotated directly (2):
- SLC16A10 (solute carrier family 16 member 10): involved in, IBA; IEA
- SLC16A2 (solute carrier family 16 member 2): involved in, IBA; IEA

Genes annotated directly: involved in, IEA (8):
TUBB1, SLC7A8, SLC17A4, SERPINA7, SLC7A5, SLCO4A1, SLCO1C1, SLC3A2

GO term: thyroid hormone transport
The directed movement of thyroid hormone into, out of or within a cell, or between cells, by means of some agent such as a transporter or pore.
Identifier: GO:0070327
Parent terms: is a hormone transport
